Organism: Rattus norvegicus
Source: Gene Ontology annotations
Aspect: biological process
Evidence codes: IMP mutant phenotype

Genes annotated directly (2):
- Sox2 (SRY-box transcription factor 2): involved in, IMP PMID:34321385
- Zeb2 (zinc finger E-box binding homeobox 2): involved in, IMP PMID:34321385

Further genes annotated to more specific terms (1):
Mir21

GO term: regulation of myofibroblast cell apoptotic process
Any process that modulates the frequency, rate or extent of myofibroblast cell apoptotic process.
Identifier: GO:1904520
Synonyms: regulation of MFB apoptotic process
Parent terms: is a regulation of apoptotic process
Regulates: regulates myofibroblast cell apoptotic process
Child terms with annotated genes: negative regulation of myofibroblast cell apoptotic process (1)
